# protein targeting to membrane

Organism: Homo sapiens
Source: Harmonizome dataset GO Biological Process Annotations 2015
Set type: biological process

The process of directing proteins towards a membrane, usually using signals contained within the protein. (Gene Ontology, GO_0006612)

Genes (157):
ADORA1, ANK1, ANK2, ANK3, ANXA2, ARL6, ARL6IP1, ATG3, ATG4A, ATG4B, ATG4C, ATG4D, BSG, CACNB1, CHM, CHMP4A, CHMP4B, DDOST, EHD3, GAS6, ICMT, INPP5K, MACF1, MICALL1, MYADM,
MYL12A, MYO1C, NCF1, NKD2, OGA, PACS1, PACS2, PALM, PARD3, PEX16, PEX19, PEX26, PEX3, PEX5, PIP5K1A, PRKCI, PRKG2, PTCH1, RAB3IP, RAB8B, RABGEF1, RPL10, RPL10A, RPL11, RPL12,
RPL13, RPL13A, RPL14, RPL15, RPL18, RPL18A, RPL19, RPL21, RPL22, RPL23, RPL23A, RPL24, RPL26, RPL26L1, RPL27, RPL27A, RPL28, RPL29, RPL3, RPL30, RPL31, RPL32, RPL34, RPL35, RPL35A,
RPL36, RPL36A, RPL37, RPL37A, RPL38, RPL39, RPL3L, RPL4, RPL41, RPL5, RPL6, RPL7, RPL7A, RPL8, RPL9, RPLP0, RPLP1, RPLP2, RPN1, RPN2, RPS10, RPS11, RPS12, RPS13, RPS14,
RPS15, RPS15A, RPS16, RPS17, RPS18, RPS19, RPS2, RPS20, RPS21, RPS23, RPS24, RPS25, RPS27, RPS27A, RPS28, RPS29, RPS3, RPS3A, RPS4X, RPS4Y1, RPS5, RPS6, RPS7, RPS8, RPS9,
RPSA, RTP3, RTP4, SDCBP, SEC11A, SEC11C, SEC61A1, SEC61B, SEC61G, SEC62, SEC63, SPCS1, SPCS2, SPCS3, SPTBN1, SRP14, SRP19, SRP54, SRP68, SRP72, SRP9, SRPRA, SRPRB, SSR1, SSR2,
SSR3, SSR4, TAOK2, TESC, TMED2, TRAM1, UBA52

Link: http://amigo.geneontology.org/amigo/term/GO:0006612
